# intermediate stratum of r6BM

Organism: Mus musculus
Source: Enrichr library Allen Brain Atlas
Set type: genes expressed above or below the brain average in a brain structure
Resource: http://www.brain-map.org/

Up-regulated or higher (301):
Apcs, Dppa4, Spryd4, Tmco1, Myom3, Zc3h12c, Trim55, Nudt15, Or2b11, Tigd4, Fbxl7, Tmem17, Cdc25a, Adamts10, Frrs1, Pcdhga11, Wnt7a, Fan1, Minpp1, Naa50, Taar6, Ankrd28, Rchy1, Syt4, Mgp,
Nlrc4, Abcc2, Cd83, Slc36a4, Igf1, ZNF438, Tshr, Aknad1, Aicda, Fads3, Elf4, Klhl15, Card9, ERVFRD-1, Snx6, Dcaf4, TAS2R41, Fabp5, Nfam1, C2ORF72, Ctrc, Ermp1, Myh7, Pgrmc2, Tmem54,
Snrpd2, Antkmt, Sox5, Sumo3, Apeh, Rel, Gabra6, C11ORF94, Enkur, Emd, Hcrtr1, Nme5, Qprt, Acads, Edil3, Adamtsl2, Aldh16a1, Ppp1r14b, Ccdc127, Wdr18, Mlxipl, Bdkrb2, Clybl, Eif4a3, Isoc1,
Rap2c, Nbr1, C10ORF11, Nod2, Rfx6, Upk1b, Plcd4, Fam124b, Ninl, Or51d1, Thumpd2, Bcl10, Sfrp4, Nodal, Tnni3, Micos10, Wwp2, Yipf2, Gpr37, Ckap2l, Lrp2bp, Smpdl3a, Nt5c, Xcl1, Agpat3,
Sord, Oasl2, Bap1, Arg1, Pilrb1, H1f8, Zdhhc12, Atg5, Shd, Rhag, Serpina11, Gjb1, Hcrtr2, Palb2, Slc25a31, Fcf1, Galnt1, Wnt2b, Pdlim2, Ncoa4, Kiss1, Spint4, Tm7sf2, Traf3, Zc3h6,
Galntl5, Rgs2, Zfp641, Folr2, Zcwpw1, Ctrl, Lrrc27, Atl1, Gja8, C4ORF22, Hpx, Aqp9, Mpzl2, Runx1, Pou2af3, Slc22a13, Mbtps2, Mybphl, Sell, Tph2, Thtpa, Hlx, Pdgfrl, Armcx5, Cnga4,
B3gnt8, Or52d1, Agbl2, Fggy, Pnpo, Cysltr1, Tspan32, Gcat, Traf5, Cyth2, Bivm, Ccr4, Cstb, Zfp2, Acad8, Pcdhga2, Lctl, Polm, Ocm, Dsc2, Mnat1, Ptpn18, Nlrc5, Manea, Snx22,
Pla2g6, Ofd1, Or13a1, Zfp3, Lysmd3, Pyy, Acot8, Plac8, Tmprss7, Prss56, G2e3, Ovca2, Pycr2, Gmps, Srprb, Cnmd, Sgpp1, Cdhr3, Gcsh, Dnase1, Nedd1, Otos, Slc38a4, Chsy1, Klf2,
Utp3, Snrpd3, Hoxd10, Aurkb, Med8, Lrriq4, Ankrd35, Avl9, Dnajc5b, Irf7, Btd, Snx5, Ccdc61, Pex14, Edem1, Msto1, Sfrp2, Gtse1, Zfp341, Tshz2, Allc, Lipa, Zscan29, Galm, Dnajb7,
Tfpi, Dtd1, Otx1, Rufy4, Spats1, Artn, Anln, Gfral, Pdcl3, Mrgprx2, Impg1, Ngfr, Taf13, Mkks, Or4q3, Tssc4, Lmx1b, Cop1, Sfn, CHST6, Pdzk1, Rasa2, Hmmr, Cacng1, Pon3,
Itga11, Gpr45, Scnn1g, Itgad, Nxph2, Grem2, Cldn22, Gngt1, TTC30A, Ppox, Kcnj16, Capza3, Rbm44, Hmox1, Cdkn2b, Nhlrc2, Zfx, Psma8, Angptl1, C12ORF65, Mpp4, Krt40, Hoxb13, Rbks, Exog,
Zfp503, Rnf115, Ankrd55, Stard10, Emilin3, Fam135a, Otor, Myl12b, M6pr, Dnlz, Elovl1, Efhd1, Zfhx4, Pkmyt1, TAS2R7, Ppip5k2, Esyt1, Or10j5, Adamts6, Actr5, Ubqln3, Fgf15, Mast4, Frs3, Baz2b,
C9ORF85

Down-regulated or lower (300):
Rsl24d1, Pcsk5, Npl, Rasl11b, Fbxo30, Cidea, C1ORF111, Slc12a9, TPD52L3, Epha2, B3gnt4, Ddx46, Ankrd45, Raver2, Usp30, Taf8, Itpripl1, Ftsj1, Lactb2, Nkapl, Igsf9, Mc2r, C16ORF96, Srsf11, Tsnaxip1,
Ppp1r3c, Trim38, Sox30, Ldhc, Hs2st1, Araf, Rac3, Cib4, Necap2, Dmrt1, Pgpep1, Bicdl2, Fcmr, Tesk2, Prkcg, Morn4, Gfra2, Ccnl2, Sack1a, Xrcc1, Ankrd7, Itm2c, Cenpe, Tmem86a, Syt1,
Egr1, C9ORF78, Mpp3, Ddx18, Pdlim4, Qrfpr, Chtf8, Atp4b, Saxo2, Fbxl14, Zmat1, Guca1a, Slc7a11, Rfc5, Clrn1, Thbs1, Narf, Sdc3, Cpt1b, Arhgap45, Prkg1, Celf2, Cryz, St8sia2, C1rl,
Psmb8, Pcdh20, Hipk1, Rbm12, Arhgdib, Synpr, Igsf6, Gapdhs, Tm9sf1, Pcdh8, Tmie, Agpat1, Pla2g2f, Fbxl12, Dnajb5, Tnfrsf13c, Styk1, Tbx19, Gpr39, Malt1, Utp23, Cdc42se1, Polr3f, Tnfrsf1a, Itm2a,
Tnfaip8l2, Pdxp, Fcna, Sec22a, Cabp5, Mpig6b, Moxd1, Htr7, Prdm16, Slc2a9, Ninj2, Neurod2, Cspg4, Slc4a1ap, Lgals3, Pros1, C2ORF80, Il23a, C19ORF70, Zhx3, Barhl1, Acvr2b, Dkc1, Myom1, Trp53i11,
Ablim3, Zfp335, Sorcs2, Pirb, Galt, Hsd11b2, Prkca, Tmem179b, Sult1b1, Ttyh1, Hvcn1, Rnf5, Eif2ak1, Armc5, C2cd2l, Cbx4, Trim60, Ctxn1, Fosb, Lhfpl4, Twsg1, Mrpl14, C11ORF54, Dchs1, Troap,
Ccdc68, Acot2, Ndc80, Zcchc24, Zc3h12d, Casz1, LOC390937, Txndc12, Pank3, Hdgfl3, Ednrb, Slc30a2, Tdg, Foxi3, Itk, Osgep, Bhmt, Gnb4, Nat14, Rassf10, Fbxl20, Lipm, Rxfp2, Loxl1, Hebp1,
Csf3, Tmem213, Il17f, Pik3r6, Trpm8, Sugp2, Tmem196, Wdr64, Unc13b, Ccdc17, C1qa, Anpep, Doc2b, Pdk1, Pcdhga9, Dnai2, Stk32b, S100a8, Glra3, Wipi1, C15ORF43, Nnat, C17ORF53, Rai2, Cdkl3,
Grap, Kcnip3, B2m, Flt3l, Stx11, Rgs9, Piga, Pigs, Agbl5, Rfc1, Cdhr5, Hdx, Mboat2, Dimt1, Ccdc82, Ace2, Igfbp5, Ltbp4, Tes, Septin12, Emilin1, Zgpat, Exoc3l2, Prm3, Rangrf,
Cybrd1, Lrrc2, Six2, Plxnb2, Ctps2, Dlk2, Celf3, Dbf4, Hdhd5, Arhgef26, Dclre1b, Ccdc57, Drd3, Rapgefl1, Map3k15, Chst3, CXORF57, Htra3, Hrh3, Mmd, Sdhaf4, Fmod, Zfp629, Lrrc66, Ifrd1,
Pdyn, Guca2b, Nkd1, Zfp14, Eng, Arl13b, Agap2, Itgal, Tcea1, Map3k5, Rxfp3, Nckap1l, C16ORF46, Cenph, Mapk7, Mrc1, Nek11, Mrpl38, Pou1f1, Hs3st3a1, ZNF777, Dab2, Rtbdn, Mpv17l2, P4ha3,
Ccnb3, Or1l8, Kctd13, Slc39a4, Foxs1, Leng8, Adsl, Wdpcp, Sys1, Scn3a, Zc3h12a, Gatd1, Kif11, Cdx1, Gas7, Lyl1, Lsm11, Gpr156, Pigl, Fgfbp1, Cenpc1, Sstr1, U2af2, Gja4, Tex101
